# cricoid cartilage hypoplasia

Organism: Mus musculus
Source: Mouse Genome Informatics, Mammalian Phenotype annotations of single-gene genotypes

decrease in the number of normal cells in normal arrangement in the cricoid cartilage, typically resulting in decreased size

Genes whose perturbation gives this phenotype (1):
- Chrd (chordin): Chrd<tm1Emdr>/Chrd<tm1Emdr> PMID:12810603

Identifier: MP:0030874
Synonyms: hypoplastic cricoid cartilage
Parent terms: is a small cricoid cartilage
